Organism: Danio rerio
Source: FishEnrichr library GO Biological Process GeneRIF Predicted zscore
Set type: genes predicted for the term from their co-expression with genes already linked to it

Genes (82):
ackr3b, acvrl1, adgra2, ahctf1, ahr2, ajuba, amotl2a, buc, canx, cav1, ccdc80, cd2ap, cdh5, cldn5a, creb3l2, ctsk, cxcl18b, cyp26b1, dlc, dlx5a, dusp6, ednraa, egfl7, ehd1b, eng,
enpp1, entpd1, esama, etsrp, fgf10a, flt1, flt4, fosl2, foxc1b, fzd2, gadd45ab, gna12a, havcr1, heg1, hells, hes1, hspa5, hspg2, ifi30a, igf2b, jdp2b, kdr, kdrl, kif11, klf6a,
krt8, lyn, mafba, mcamb, micall2a, micall2b, mmp14b, mpeg1.1, msna, myh9a, mylipa, myo1cb, net1, notch1b, pard6gb, pax6b, ppp3ca, rgs2, rock2a, slc25a25a, slit3, smad1, sox18, sox7, spry4,
stab2, tie1, tmem88a, tnfrsf1a, top2a, wls, yap1

Set: regulation of epithelial cell proliferation (GO:0050678)
